Organism: Mus musculus
Source: miEAA, GO Annotations indirect mature

microRNAs (20):
mmu-miR-1192 mmu-miR-155-5p mmu-miR-205-5p mmu-miR-329-3p mmu-miR-340-5p mmu-miR-344-3p mmu-miR-34b-5p mmu-miR-362-3p mmu-miR-466f-3p mmu-miR-466m-3p mmu-miR-466o-3p mmu-miR-466q mmu-miR-467f mmu-miR-495-3p mmu-miR-544-5p mmu-miR-6365 mmu-miR-669c-3p mmu-miR-669f-3p mmu-miR-7073-3p mmu-miR-709

microRNA set: positive regulation of synaptic assembly at neuromuscular junction (GO:0045887)
